Organism: Danio rerio
Source: Gene Ontology annotations
Aspect: molecular function
Evidence codes: IEA electronic annotation

Genes annotated directly (2):
- traf2a (Tnf receptor-associated factor 2a): enables, IEA
- traf2b (Tnf receptor-associated factor 2b): enables, IEA

Further genes annotated to more specific terms (12):
cd40lg, fadd, lta, si:ch211-158d24.4, si:dkey-220k22.3, tnfb, tnfsf11, tnfsf13, tnfsf14b, traf1, traf5, traf6

GO term: tumor necrosis factor receptor superfamily binding
Binding to a member of the tumor necrosis factor receptor superfamily.
Identifier: GO:0032813
Synonyms: TNF receptor superfamily binding
Parent terms: is a cytokine receptor binding
Child terms with annotated genes: death receptor binding (1); tumor necrosis factor receptor binding (13); CD40 receptor binding (1)
